HGF/Met signaling pathway (HGF/Met pathway)
Therapeutic Target Database, successful target



Drugs by highest clinical status
Approved: Crizotinib (inhibitor)
Phase 2/3: Fosgonimeton
Investigative: SAIT301
